WFDC10A (Homo sapiens): relations recorded in curated interaction databases

WFDC10A interacts with HECTD3 (IntAct/BioGRID) [PMID 28514442, 33961781]; ZZEF1 (IntAct/BioGRID) [PMID 28514442, 33961781].